starvation induced dauer formation defective
Caenorhabditis elegans, WormBase phenotype annotations

Animals do not enter dauer under nutrient-poor conditions that induce dauer formation in control animals.

Identifier: WBPhenotype:0000150
Parent terms: is a dauer defective; is a starvation induced dauer formation variant

Genes whose perturbation gives this phenotype (4):
- che-3 (Cytoplasmic dynein 2 heavy chain 1): (allele) WBPaper00000503
- daf-10 (Intraflagellar transport protein 122 homolog): (allele) WBPaper00000503
- daf-6 (SSD domain-containing protein): (allele) WBPaper00000503
- sgo-1 (Shugoshin): (allele) WBPaper00066239
